Organism: Caenorhabditis elegans
Source: WormEnrichr library Coexpression Predicted GO Molecular Function 2018
Set type: genes predicted for the term from their co-expression with genes already linked to it

Genes (200):
aat-5, abts-3, acr-19, acr-2, aex-3, aex-6, amt-3, arrd-17, avr-14, avr-15, C01C4.3, cal-4, camt-1, cat-1, cca-1, ccb-1, cccp-1, cdk-14, cdkl-1, cest-19, cest-26, cha-1, che-7, cho-1, cka-2,
ckk-1, ckr-2, clip-1, cmk-1, cpna-4, cpna-5, daf-37, dat-1, deg-3, dgk-1, dkf-2, dlk-1, dop-1, dop-2, dop-3, dop-5, dyn-1, eat-4, egl-19, egl-2, egl-21, egl-23, egl-3, egl-36, egl-47,
exp-2, F10E7.9, F21D12.3, F43C9.2, fbxl-1, flp-1, flp-11, flp-13, flp-18, flp-21, flp-7, flp-9, gar-1, gar-2, gar-3, gbb-1, gbb-2, gem-1, glc-3, glc-4, glr-3, glr-5, gnrr-4, gpa-14, gpa-2,
gpa-3, gpa-7, gpcp-1, H10E21.5, hecw-1, hif-1, ida-1, inx-1, jnk-1, jun-1, kcc-2, kcnl-1, kcnl-2, kcnl-3, kcnl-4, kin-2, kin-29, klp-4, klu-1, klu-2, kvs-1, kvs-3, lev-1, lgc-30, lgc-38,
lgc-39, lgc-41, lgc-46, lgc-50, lgc-56, lgc-57, lgc-58, lin-18, lron-14, M03C11.1, marc-5, mec-1, mec-2, mec-4, mef-2, mgl-2, mgl-3, mod-1, nac-3, ncx-4, nhr-6, npr-16, npr-18, npr-27, npr-28,
npr-3, npr-4, odr-10, odr-3, pcdr-1, pde-1, pde-4, pdfr-1, pef-1, pitp-1, plc-1, ptl-1, rab-3, rab-37, sad-1, saeg-1, sbt-1, scd-2, seb-3, sem-4, ser-2, ser-3, ser-4, ser-7, shk-1,
shl-1, shw-1, slo-2, snt-1, snt-3, snt-4, snt-5, snt-7, sta-1, sulp-1, syd-1, tag-180, tax-6, tbc-16, tbc-8, tig-2, tmc-1, tom-1, tpa-1, trk-1, trp-1, trp-2, twk-17, twk-29, twk-43,
twk-7, twnk-1, tyra-3, ubc-17, ubc-21, unc-10, unc-103, unc-104, unc-13, unc-14, unc-18, unc-2, unc-25, unc-31, unc-36, unc-43, unc-47, unc-49, unc-58, unc-7, unc-77, unc-80, unc-9, Y42A5A.1, zyx-1

Gene set: anion channel activity (GO:0005253)
